Gene list: PMC7158706 F4
Species: Homo sapiens
Database: Enrichr library PFOCR Pathways 2023
Study: PMC7158706
Set type: genes read from a pathway figure of a published paper
Resource: https://pfocr.wikipathways.org/

Genes (19):
JAK1, GAS1, STAT1, IRF9, IFIT3, GAPDH, IRF1, BAX, PIAS1, SOCS1, BCL2, STAT2, GAPDH-PS15, PSMB8, IFIT3B, IFI35, IFNG, TYK2, FLT3
